Organism: Homo sapiens
Source: Harmonizome dataset GeneRIF Biological Term Annotations
Set type: biological term
Association: gene-biological term associations from literature-supported statements describing functions of genes
Measurement: association by literature curation

Genes (16):
- ABCA1 (ATP binding cassette subfamily A member 1)
- CFTR (CF transmembrane conductance regulator)
- CHFR (checkpoint with forkhead and ring finger domains)
- DNAJA3 (DnaJ heat shock protein family (Hsp40) member A3)
- EGFR (epidermal growth factor receptor)
- ERBB2 (erb-b2 receptor tyrosine kinase 2)
- FOS (Fos proto-oncogene, AP-1 transcription factor subunit)
- LRP1 (LDL receptor related protein 1)
- MAPT (microtubule associated protein tau)
- PEA15 (proliferation and apoptosis adaptor protein 15)
- RELA (RELA proto-oncogene, NF-kB subunit)
- RIPK2 (receptor interacting serine/threonine kinase 2)
- S1PR1 (sphingosine-1-phosphate receptor 1)
- SGK1 (serum/glucocorticoid regulated kinase 1)
- TGM1 (transglutaminase 1)
- TSC22D3 (TSC22 domain family member 3)

Gene list: ubiquitinylation
